Transcription factor: ATF7 (activating transcription factor 7)
Species: Homo sapiens
Database: ChEA3 tissue library, liver
Content: genes co-expressed with the factor in samples of this tissue

Co-expressed genes (300):
AC068279.3, SPDYE1, SPDYE2B, DNAAF4, GUSBP2, ZNF605, POLR1HASP, NR2E3, EIF4ENIF1, ZFP90, CSNK1G1, NUDT3, RP11-353N4.5, SPDYE2, NIPA2P1, KIF27, BCLAF3, TCTN2, BEND3P3, UHRF2P1, ADAM20P1, ARHGEF38, AF011889.5, UBE2Q2P1, RAB28P5,
SLC71A3P, PDPR, ZNF512, TAOK1, PARGP1, SLC25A24P1, OR5BA1P, CCDC180, R3HDM2, LRRC37BP1, TMEM231, CTTNBP2NL, KLHL42, CHRNB2, CALCB, NBPF5P, SSPN, RP11-551L14.4, BRI3BP, BMS1P1, DNM1P51, RAB40A, CA5B, RP11-266K4.1, GOLM2,
RP11-496H1.1, NBPF26, RP11-98L12.2, AC093642.5, BEND3P1, ANKRD18A, ULK4P1, RP1-283E3.4, ANKRD7, FAM238B, NBPF1, RP11-1277A3.2, RP11-1023L17.1, ROCK1, FAM91A3P, CC2D2B, LIAT1, LASP1NB, CROCCP3, LMLN, GRIN2A, RP11-848G14.2, RP11-795F19.5, CEP164P1, RP13-33H18.1,
TAS2R12P, PCBP2, TLR2, RP11-248C1.3, AC004381.8, ZFP92, CASP8AP2, AC005154.7, MYLK4, AC009120.3, RP11-123K3.4, LINC01347, HMGB1P35, SLC5A10, SPDYE5, SPEF2, HLA-DPA3, ENPP7P4, HLA-L, PFN1P4, OR52H2P, RP11-73B2.6, BMS1P22, RP11-551L14.8, OR5AK2,
CCPG1, BP-2171C21.2, SCAMP1, RP11-553K23.2, PCBP2P1, KIAA0040, HMGN2P28, ANKRD20A17P, RP11-574K11.31, USP49, CD99P1, RP11-274B21.13, PRR34, RP11-572F4.1, LRRC77P, HSD3BP5, YTHDF3, RP11-403I13.4, RP11-369J21.13, RP11-495P10.10, TSSK1B, GNRHR, AC108938.5, PFN1P6, AL365273.1,
BMS1P4, RP11-508N22.9, PFN1P3, FAM238A, CSPG4P13, RP11-23J9.6, SVIL2P, SPDYE18, RP11-346J10.2, HSFY2, RP11-458D21.5, MRPL35P3, RP11-403I13.9, RP11-157L3.6, ADAD2, OR5BK1P, MUC22, RP13-210D15.4, RP3-454G6.2, XX-FW81066F1.2, HNRNPA1P62, ZNF785, CERS6, RP11-10G12.2, CLCP1,
AC005779.2, RP11-84A14.6, SPINK7, FXYD6-FXYD2, RP4-614O4.11, HCG22, RSU1P3, FAM25A, AC007875.2, CTD-2285G11.1, GLUD1P6, BP-2189O9.2, RP11-702H23.2, CTD-2547E10.6, RP11-206L10.8, GPR79P, CD101, RP5-937E21.8, CTD-2666L21.1, CCDC179, RP11-343C2.7, RPL13P6, RP11-343C2.9, ZNF518A, SMURF2P1,
OR2A1, IDI2, GOLGA8M, BMS1P21, RPS10P16, RP11-128B16.5, RP11-214K3.25, ULK4P2, AC156455.2, SCGB1A1, RPL23AP52, CKS1BP7, RP11-382B18.5, RP11-407P15.1, SIGLEC22P, AC007228.8, CLDN34, RP11-77K12.5, H3P4, ADIPOQ, FUT4, RP11-23J9.7, RP11-497H16.7, GLUD1P2, ABCB1,
RP11-15B24.3, CFAP99, ESRRAP2, RPL23AP34, AC010642.2, ST13P5, API5P2, SMG1P6, MIPEPP3, GLUD1P3, ZNF891, RP11-342A23.1, RP11-330M2.4, RP11-98J23.2, DEFB109D, CH17-478G19.2, BMS1P2, PGBD4P3, AC007389.1, PPP1R2P2, IMPA1P1, PPP1R2P1, PSMB3P2, RP11-1221G12.2, ST3GAL1P1,
ZC3H12B, ZNF322, CTD-2207L17.1, LRRC37B, CLCA4, CFAP44, TRIM26BP, RPS21P4, FAM25BP, ZNF718, PSPC1P1, HAPSTR1, PDPK2P, SLC6A21P, FAM91A1, TEX12, RP11-69H7.2, RP11-25H11.1, AC243587.1, HMGN2P5, RP11-885B4.2, CTD-2313N18.7, RP11-741G21.1, RPSAP41, CALML3,
LDHAL6B, HNRNPCP2, UBE2L2, OFD1P6Y, LMAN1L, FADS2B, LRP2BP, ZNF705EP, FSIP1, ANTXRLP1, RP11-262H14.11, ZP3RP, AC018735.1, AC073135.8, CICP6, AC130709.1, RP11-212P7.1, C5orf67, SPDYE12, RP11-236F9.2, OR5BT1P, OR5AK1P, GCSHP3, CCDC150P1, OR6M3P,
RP11-475I24.9, DEFB109B, DEFB109A, SCD5, AC027682.1, CTC-312O10.2, IQCH, RP11-100G15.12, AC023908.1, IFITM4P, RP11-50E11.2, NFATC3, ASB15, AC000095.12, NUS1P2, CSNK2A3, ZNF705A, BMS1P3, RP11-322E11.6, HMGB3P20, RP1-37E16.12, ZNF839P1, ENPP7P1, NALCN, TSSK2
